LITHOCHOLYLCHOLINE
Homo sapiens, DGIdb

Targets (4):
- CHRM2 (cholinergic receptor muscarinic 2): inhibitor; GuideToPharmacology
- CHRM3 (cholinergic receptor muscarinic 3): inhibitor; GuideToPharmacology
- CHRM4 (cholinergic receptor muscarinic 4): inhibitor; GuideToPharmacology
- CHRM5 (cholinergic receptor muscarinic 5): inhibitor; GuideToPharmacology
